# diphenyleneiodonium

Organism: Homo sapiens
Source: Harmonizome dataset CTD Gene-Chemical Interactions
Set type: chemical
Association: gene-chemical associations by manual literature curation
Measurement: association by literature curation

Genes (79):
- ADIPOQ (adiponectin, C1Q and collagen domain containing)
- AGT (angiotensinogen)
- AKT1 (AKT serine/threonine kinase 1)
- ALB (albumin)
- ATF2 (activating transcription factor 2)
- CASP1 (caspase 1)
- CASP3 (caspase 3)
- CASP8 (caspase 8)
- CCL2 (C-C motif chemokine ligand 2)
- CD38 (CD38 molecule)
- CD40LG (CD40 ligand)
- CDKN1A (cyclin dependent kinase inhibitor 1A)
- CEBPB (CCAAT enhancer binding protein beta)
- CLDN4 (claudin 4)
- CREB1 (cAMP responsive element binding protein 1)
- CTF1 (cardiotrophin 1)
- CXCL8 (C-X-C motif chemokine ligand 8)
- DES (desmin)
- DIO2 (iodothyronine deiodinase 2)
- EDN1 (endothelin 1)
- EGFR (epidermal growth factor receptor)
- EP300 (EP300 lysine acetyltransferase)
- FN1 (fibronectin 1)
- FOS (Fos proto-oncogene, AP-1 transcription factor subunit)
- FOXO1 (forkhead box O1)
- HIF1A (hypoxia inducible factor 1 subunit alpha)
- HMOX1 (heme oxygenase 1)
- ICAM1 (intercellular adhesion molecule 1)
- IFNG (interferon gamma)
- IGF1 (insulin like growth factor 1)
- IL17A (interleukin 17A)
- IL18 (interleukin 18)
- IL1B (interleukin 1 beta)
- IL6 (interleukin 6)
- INS (insulin)
- JUN (Jun proto-oncogene, AP-1 transcription factor subunit)
- LEP (leptin)
- MAPK1 (mitogen-activated protein kinase 1)
- MAPK14 (mitogen-activated protein kinase 14)
- MAPK3 (mitogen-activated protein kinase 3)
- MAPK8 (mitogen-activated protein kinase 8)
- MAPK9 (mitogen-activated protein kinase 9)
- MMP13 (matrix metallopeptidase 13)
- MMP9 (matrix metallopeptidase 9)
- MYL9 (myosin light chain 9)
- NCF1 (neutrophil cytosolic factor 1)
- NFATC3 (nuclear factor of activated T cells 3)
- NFKB1 (nuclear factor kappa B subunit 1)
- NOS2 (nitric oxide synthase 2)
- NOX1 (NADPH oxidase 1)
- NPHS1 (NPHS1 adhesion molecule, nephrin)
- NPHS2 (NPHS2 stomatin family member, podocin)
- PARK7 (Parkinsonism associated deglycase)
- PARP1 (poly(ADP-ribose) polymerase 1)
- POR (cytochrome p450 oxidoreductase)
- PPP1R12A (protein phosphatase 1 regulatory subunit 12A)
- PRKCD (protein kinase C delta)
- PRKCE (protein kinase C epsilon)
- PRKG1 (protein kinase cGMP-dependent 1)
- PTGS2 (prostaglandin-endoperoxide synthase 2)
- PTK2B (protein tyrosine kinase 2 beta)
- PTPN11 (protein tyrosine phosphatase non-receptor type 11)
- RAC1 (Rac family small GTPase 1)
- RELA (RELA proto-oncogene, NF-kB subunit)
- RHOA (ras homolog family member A)
- RPS6KB1 (ribosomal protein S6 kinase B1)
- S100B (S100 calcium binding protein B)
- SCARB1 (scavenger receptor class B member 1)
- SNCA (synuclein alpha)
- STAT3 (signal transducer and activator of transcription 3)
- TERT (telomerase reverse transcriptase)
- TGFB1 (transforming growth factor beta 1)
- TNF (tumor necrosis factor)
- TRPC6 (transient receptor potential cation channel subfamily C member 6)
- TXNRD1 (thioredoxin reductase 1)
- VAV2 (vav guanine nucleotide exchange factor 2)
- VCAM1 (vascular cell adhesion molecule 1)
- VEGFA (vascular endothelial growth factor A)
- ZNF143 (zinc finger protein 143)

Link: http://ctdbase.org/detail.go?type=chem&acc=C007517
